# abnormal blastema morphology

Organism: Xenopus laevis
Source: Xenbase phenotype annotations

Any unspecified morphological anomaly of the blastema, such as, for example, abnormal shape or colour.

Genes whose perturbation gives this phenotype (6):
- evi5.L (ecotropic viral integration site 5 L homeolog): morpholino injection PMID:36605717
- evi5.S (ecotropic viral integration site 5 S homeolog): morpholino injection PMID:36605717
- kdm6b.L (lysine (K)-specific demethylase 6B L homeolog): morpholino injection PMID:36605717
- kdm6b.S (lysine (K)-specific demethylase 6B S homeolog): morpholino injection PMID:36605717
- kdm7a.L (lysine (K)-specific demethylase 7A L homeolog): morpholino injection PMID:36605717
- kdm7a.S (lysine (K)-specific demethylase 7A S homeolog): morpholino injection PMID:36605717

Identifier: XPO:0101839
Synonyms: abnormal morphology of blastema
